# threonine transport

Organism: Macaca mulatta
Source: Gene Ontology annotations
Aspect: biological process
Evidence codes: IEA electronic annotation

The directed movement of threonine, (2R*,3S*)-2-amino-3-hydroxybutanoic acid, into, out of or within a cell, or between cells, by means of some agent such as a transporter or pore.

Genes annotated directly (1):
- SLC1A4 (solute carrier family 1 member 4): involved in, IEA

Identifier: GO:0015826
Parent terms: is a neutral amino acid transport; is a carboxylic acid transport; is a nitrogen compound transport
